Organism: Schizosaccharomyces pombe
Source: PomBase single-locus phenotype annotations

Genes whose perturbation gives this phenotype (2):
- cbp7 (protein Cbp7): cbp7delta (deletion, cell growth assay) PMID:34634819
- pzh1 (serine/threonine protein phosphatase Pzh1): pzh1delta (deletion, cell growth assay) PMID:25793410

Phenotype: resistance to G418
An increased chemical resistance phenotype observed in the vegetative growth phase of the life cycle in which cells grow in the presence of a higher concentration of G418 than normal.
Identifier: FYPO:0004751
Synonyms: resistance to G418 during vegetative growth; resistance to Geneticin; resistant to G418
Parent terms: is a increased resistance to chemical during vegetative growth
